# FEV (FEV transcription factor, ETS family member)

Organism: Homo sapiens
Source: ChEA3 tissue library, adipose
Content: genes co-expressed with the factor in samples of this tissue

Co-expressed genes (300):
ACTL9, GPR148, CAPN13, ACTL6B, SPATA31A1, RP3-407E4.3, KNCN, SCRT2, MUC6, GOLGA6L2, CELF3, IGFN1, PALM3, ONECUT1, CHRNA4, MUC4, GSX1, EPHA8, PAX2, RBBP8NL, POM121L6P, RP11-794P6.2, ZAN, APOC2, SPMAP2,
KLK15, RP11-98J23.1, OPN1MW, KCNJ9, GRM4, KRTAP10-11, PNMA5, OR5BD1P, FKBP4P7, GNG13, KLK4, GPR179, LLNLR-304A6.2, FOXN1, KCNH4, PRR36, RP11-823P9.3, MUC2, AC079355.1, DDX11L16, KCNC1, RP11-989E6.11, USP17L11, CPNE6, ABC13-47488600E17.1,
FOXP3, OTOG, PLA2G2F, REXO1L6P, CYP11B1, USP17L14P, KRTAP10-10, SLC22A8, HTR6, CT476828.21, CT476828.5, EPS8L3, HTR3C, SCRT1, TMEM179, HOXB1, TMEM235, CGB7, SPATA31B1P, SOHLH1, SPATA31A5, FOXI2, KRT127P, GOLGA8G, AC114783.1,
SPATA31E3P, U82671.8, MUC12, CBX1P5, PSMB11, GFY, KCNT1, DNM1P31, RP11-599B13.9, COL2A1, MFRP, LHFPL4, CACNA1B, INHBC, PGLYRP2, GGT3P, U82695.5, FAM90A27P, RP11-104H15.12, OR10H5, JPH4, RTP5, EMX1, RP11-404K5.2, MTND5P31,
RP11-1023L17.2, TEX13B, KRTAP10-8, CCDC27, GRID2IP, ALG3P1, USP17L24, USP17L25, USP17L26, AC069513.1, SIAH3, PLK5, B3GNT6, C3P1, SLC34A1, OTX1, CYP2F1, CREB3L3, SLC29A4P2, DNM1P34, ZDHHC22, RP11-342M3.2, COL11A2P1, SLC6A3, BEGAIN,
RP11-24M17.5, CARMIL3, SYT3, OR10P1, LL0XNC01-16G2.1, CACNA1F, NPBWR2, RP11-93M12.1, ODF4, PAX4, MUC3A, ACTL11P, AC026369.1, FAM131C, ST8SIA2, RP1L1, RSPO4, SLC6A11, ATP6V0CP1, AC009299.4, RP11-21G15.1, GOLGA6D, PROKR2, RP11-702C7.2, B3GALT5,
FOXB1, SLC23A1, HCN4, MUC5B, PRSS27, DAO, TULP1, MUC17, MAPK4, CACNG8, KIR2DL5A, PROM2, CYP2A13, DNAJB8, NCAN, FGD5P1, KIR2DS5, RP11-797H7.1, POM121L3P, HRH3, RTBDN, CYP2A7P1, HAP1, CPLX2, USP17L23,
TEKTL1, REXO1L1P, ASIC4, C10orf71, CFAP99, DISP3, SLC6A7, C19orf84, PDX1, HCG19P, TTLL8, ANKRD60, CCDC33, GRM2, B4GALNT3, FUT3, TMPRSS6, PNCK, HTR1A, SLC47A2, AC105339.1, UCN3, ODAD3, GGT1, AC124944.4,
KLK2, GARIN5B, CRX, GOLGA6L6, CALB1, KLK14, CARMIL2, RP11-75A9.1, RP11-483E23.2, SLC12A3, KRTAP10-3, TMEM91, MTCO2P23, MAGEC3, COX6B2, NR5A1, RP11-395L14.13, KLK3, PRSS45P, RPL7AP61, RP11-240B13.2, TP53TG3E, ASCL1, GGT6, FBN3,
SLC7A15P, KRT3, TUBB4A, GABRP, VRTN, SLC22A7, ODAD1, NXF5, SSX2, C16orf96, MAGEA4, TBX6, GOLGA6L1, PRR30, NXF2B, ACTL7B, INAVA, MAGIX, SYNGR4, HMGB1P39, C13orf42, IGDCC3, IL13, MPIG6B, CTC-459F4.7,
CICP11, POU3F4, MUC5AC, KLHL35, CATSPERG, RASGEF1A, RP11-234B24.5, PRNT, ZIC3, RP11-692E14.1, SDK2, CICP20, GOLGA6L17P, AVPR1B, LMX1B, SPACA6, SYTL1, FAM169BP, SALL1P1, FGF22, LMTK3, MSLNL, KRT16P1, FAM221B, KEL,
MTND6P8, AQP6, RP11-216N14.5, AC008132.13, FAM27D1, TFAP2D, DNM1P50, RP11-382D8.5, ITIH6, IGLON5, NOBOX, MROH7, HNF1A, KRT42P, POU5F1P2, PRSS22, SACK1C, PRAMEF32P, CASP14, CCDC198, DUSP26, ONECUT3, CIMIP5, OR2T33, SLC6A10P
